# prostate epithelial cord arborization involved in prostate glandular acinus morphogenesis (GO:0060527)

Organism: Homo sapiens
Source: miEAA, GO Annotations indirect mature

microRNAs (4):
- hsa-miR-186-5p
- hsa-miR-19b-1-5p
- hsa-miR-125b-5p
- hsa-miR-1-3p
